Organism: Xenopus tropicalis
Source: Gene Ontology annotations
Aspect: biological process
Evidence codes: IBA biological aspect of ancestor; IEA electronic annotation; ISS sequence or structural similarity

Genes annotated directly (4):
- ass1 (argininosuccinate synthase 1): acts upstream of or within, ISS; IEA | involved in, IBA
- otc (ornithine transcarbamylase): acts upstream of or within, IEA
- arg1 (arginase 1): acts upstream of or within, IEA | involved in, IBA
- arg2 (arginase 2): acts upstream of or within, IEA | involved in, IBA

GO term: urea cycle
The sequence of reactions by which arginine is synthesized from ornithine, then cleaved to yield urea and regenerate ornithine. The overall reaction equation is NH3 + CO2 + aspartate + 3 ATP + 2 H2O = urea + fumarate + 2 ADP + 2 phosphate + AMP + diphosphate.
Identifier: GO:0000050
Synonyms: ornithine cycle; urea biosynthesis; urea biosynthetic process
Parent terms: is a biosynthetic process; is a urea metabolic process
